microRNA set: GO0048608 reproductive structure development
Species: Rattus norvegicus
Database: miEAA, miRWalk GO mature

microRNAs (1):
rno-miR-494-3p
